Pathway: Regulation of TNFR1 signaling
Species: Rattus norvegicus
Database: Reactome, Enrichment Map gene sets
Identifier: 10186299
Note: members projected from human orthologs

Genes (45):
Birc2, Birc3, Casp8, Cflar, Chuk, Cyld, Fadd, Ikbkb, Ikbke, Ikbkg, Madd, Mapkapk2, Mib2, Optn, Otud1, Otud7b, Rack1, Rbck1, Ripk1, Rnf31, Rps27a, Spata2, Sppl2a, Sppl2b, Stub1,
Tax1bp1, Tbk1, Tnf, Tnfaip3, Tnfrsf1a, Tradd, Traf1, Traf2, Ubb, Ubbl1, Ubc, Ube2d1, Ube2d2, Ube2d3, Ube2l3, Ulk1, Usp2, Usp21, Usp4, Xiap
